Organism: Homo sapiens
Source: miEAA, miRPathDB GO Molecular function mature

microRNAs (8):
- hsa-miR-125a-5p
- hsa-miR-125b-5p
- hsa-miR-145-5p
- hsa-miR-199a-5p
- hsa-miR-19a-3p
- hsa-miR-34a-5p
- hsa-miR-370-3p
- hsa-miR-892b

microRNA set: MAP kinase kinase kinase activity
